Organism: Schizosaccharomyces pombe
Source: PomBase single-locus phenotype annotations

Genes whose perturbation gives this phenotype (3):
- elp3 (elongator complex histone acetyltransferase subunit Elp3): elp3delta (deletion, Western blot assay) PMID:23874237
- gcn5 (SAGA complex histone acetyltransferase catalytic subunit Gcn5): gcn5delta (deletion, Western blot assay) PMID:23874237
- set1 (histone H3-K4 methyltransferase Set1): set1delta (deletion, Western blot assay) PMID:12193658; set1delta (deletion, Chromatin immunoprecipitation experiment) PMID:12193658

Further genes annotated to more specific terms (1):
mst2

Phenotype: decreased histone H3-K14 acetylation during vegetative growth
A cellular process phenotype observed in the vegetative growth phase of the life cycle in which acetylation of lysine at position 14 of histone H3 occurs to a lower extent than normal.
Identifier: FYPO:0001458
Synonyms: decreased histone H3 K14 acetylation during vegetative growth; decreased histone lysine H3 K14 acetylation during vegetative growth; reduced histone H3-K14 acetylation during vegetative growth
Parent terms: is a abnormal histone H3-K14 acetylation during vegetative growth
Child terms with annotated genes: decreased histone H3-K14 acetylation at centromere outer repeat during vegetative growth (1); decreased histone H3-K14 acetylation at protein coding gene during vegetative growth (1)
